positive regulation of branching involved in lung morphogenesis
Rattus norvegicus, Gene Ontology annotations

Any process that increases the rate, frequency, or extent of the process in which a highly ordered sequence of patterning events generates the branched structures of the lung, consisting of reiterated combinations of bud outgrowth, elongation, and dichotomous subdivision of terminal units.

Identifier: GO:0061047
Parent terms: is a positive regulation of multicellular organismal process; is a regulation of branching involved in lung morphogenesis; is a positive regulation of morphogenesis of an epithelium
Regulates: positively regulates epithelial tube branching involved in lung morphogenesis
Aspect: biological process
Evidence codes: IMP mutant phenotype; ISO sequence orthology; ISS sequence or structural similarity

Genes annotated directly (3):
- Bmp4 (bone morphogenetic protein 4): involved in, ISS; ISO
- Ctnnb1 (catenin beta 1): acts upstream of or within, ISO
- Pdgfra (platelet derived growth factor receptor alpha): involved in, IMP PMID:8879189
